Organism: Danio rerio
Source: Alliance of Genome Resources disease annotations
Evidence codes: IEA electronic annotation

Associated genes (3):
- bdnf (brain derived neurotrophic factor): marker via orthology, IEA based on Bdnf (Rno)
- pparaa (peroxisome proliferator-activated receptor alpha a): implicated via orthology, IEA based on Ppara (Rno)
- pparab (peroxisome proliferator-activated receptor alpha b): implicated via orthology, IEA based on Ppara (Rno)

Disease: hypertensive encephalopathy
Brain dysfunction or damage resulting from sustained MALIGNANT HYPERTENSION. When BLOOD PRESSURE exceeds the limits of cerebral autoregulation, cerebral blood flow is impaired (BRAIN ISCHEMIA). Clinical manifestations include HEADACHE; NAUSEA; VOMITING; SEIZURES; altered mental status (in some cases progressing to COMA); PAPILLEDEMA; and RETINAL HEMORRHAGE.
Identifier: DOID:9427
Parent terms: is a intracranial hypertension
